# metalloexopeptidase activity

Organism: Escherichia coli K-12
Source: Gene Ontology annotations
Aspect: molecular function
Evidence codes: IDA direct assay; IEA electronic annotation

Catalysis of the hydrolysis of a peptide bond not more than three residues from the N- or C-terminus of a polypeptide chain by a mechanism in which water acts as a nucleophile, one or two metal ions hold the water molecule in place, and charged amino acid side chains are ligands for the metal ions.

Genes annotated directly (1):
- pepP (Xaa-Pro aminopeptidase): enables, IDA PMID:16411772; IEA

Genes annotated directly: enables, IEA (5):
iap, pepA, pepQ, yfbL, ypdF

Further genes annotated to more specific terms (8):
- ddpX (D-alanyl-D-alanine dipeptidase)
- frvX (peptidase M42 family protein FrvX)
- map (methionine aminopeptidase)
- mpaA (murein tripeptide amidase A)
- pepB (aminopeptidase B)
- pepD (peptidase D)
- sgcX (putative endoglucanase with Zn-dependent exopeptidase domain)
- ypdE (aminopeptidase YpdE)

Identifier: GO:0008235
Parent terms: is a metallopeptidase activity; is a exopeptidase activity
Child terms with annotated genes: metallocarboxypeptidase activity (2); metalloaminopeptidase activity (8); metallodipeptidase activity (2)
